Organism: Homo sapiens
Source: Harmonizome dataset PFOCR Pathway Figure Associations 2024
Set type: pathway
Association: protein-pathway associations extracted from figures in published literature
Measurement: association by literature curation

Genes (12):
RXRA CYP2R1 SPP1 IL4R IL12B GC ADRB2 CYP27B1 IL12RB1 VDR IL10 CYP24A1

Set: PMC1508148__F1
Pathway diagram of genes tested for association (Pathway Figure Optical Character Recognition, )
Study: PMC1508148
Link: https://pfocr.wikipathways.org/figures/PMC1508148__F1.html
